# Kidney

Organism: Rattus norvegicus
Source: miEAA, Published expressed tissue mature

microRNAs (270):
rno-let-7a-5p, rno-miR-362-3p, rno-miR-3085, rno-miR-150-5p, rno-let-7e, rno-miR-9a-5p, rno-miR-122-5p, rno-miR-376a-3p, rno-miR-27a-3p, rno-miR-150-3p, rno-miR-802-5p, rno-miR-466b-2-3p, rno-miR-499-5p, rno-miR-505-5p, rno-miR-24-2-5p, rno-miR-144-5p, rno-miR-301a-3p, rno-miR-181a-5p, rno-miR-196b-5p, rno-miR-204-5p, rno-miR-20a-5p, rno-miR-3593-3p, rno-miR-320-3p, rno-miR-466b-5p, rno-miR-652-5p,
rno-miR-188-5p, rno-miR-384-5p, rno-miR-28-5p, rno-miR-425-5p, rno-miR-30a-3p, rno-miR-21-5p, rno-miR-326-3p, rno-miR-369-5p, rno-miR-32-5p, rno-miR-29c-3p, rno-miR-136-5p, rno-miR-92a-3p, rno-miR-505-3p, rno-miR-130a-3p, rno-miR-582-3p, rno-miR-185-5p, rno-miR-664-3p, rno-miR-99b-5p, rno-miR-345-5p, rno-miR-200a-3p, rno-miR-135b-5p, rno-miR-125a-5p, rno-miR-500-3p, rno-miR-30e-3p, rno-miR-489-3p,
rno-miR-484, rno-miR-193a-3p, rno-miR-532-5p, rno-miR-99a-5p, rno-miR-133b-3p, rno-miR-331-5p, rno-miR-329-3p, rno-miR-30c-1-3p, rno-miR-374-5p, rno-miR-7b, rno-let-7c-5p, rno-miR-409a-5p, rno-miR-129-1-3p, rno-miR-191a-3p, rno-miR-495, rno-miR-322-5p, rno-miR-93-5p, rno-miR-487b-3p, rno-miR-24-3p, rno-miR-3559-5p, rno-miR-31a-5p, rno-miR-181c-5p, rno-miR-34b-5p, rno-miR-128-3p, rno-miR-101b-3p,
rno-miR-342-3p, rno-miR-125a-3p, rno-miR-139-3p, rno-miR-186-5p, rno-miR-3547, rno-miR-142-5p, rno-miR-202-3p, rno-miR-672-5p, rno-miR-98-5p, rno-miR-33-5p, rno-miR-145-5p, rno-miR-22-5p, rno-miR-411-5p, rno-miR-29a-5p, rno-miR-702-3p, rno-miR-26a-5p, rno-miR-129-2-3p, rno-miR-19b-3p, rno-miR-411-3p, rno-miR-3544, rno-miR-674-3p, rno-miR-547-3p, rno-miR-324-3p, rno-miR-195-5p, rno-miR-2985,
rno-let-7a-1-3p, rno-miR-152-3p, rno-miR-299a-5p, rno-miR-667-3p, rno-miR-382-5p, rno-miR-3585-5p, rno-miR-29b-3p, rno-miR-18a-5p, rno-miR-15b-5p, rno-miR-7a-5p, rno-miR-9a-3p, rno-miR-144-3p, rno-miR-542-5p, rno-miR-342-5p, rno-miR-146a-5p, rno-miR-3549, rno-miR-15b-3p, rno-miR-451-5p, rno-miR-298-5p, rno-miR-10b-5p, rno-miR-20b-5p, rno-miR-542-3p, rno-miR-211-3p, rno-miR-205, rno-miR-872-5p,
rno-miR-142-3p, rno-miR-107-3p, rno-miR-421-3p, rno-miR-322-3p, rno-let-7i, rno-miR-190a-5p, rno-miR-182, rno-miR-200c-3p, rno-miR-141-3p, rno-miR-375-3p, rno-miR-222-3p, rno-miR-30e-5p, rno-miR-582-5p, rno-miR-103-3p, rno-miR-3588, rno-miR-450a-5p, rno-miR-352, rno-miR-340-3p, rno-miR-183-5p, rno-miR-652-3p, rno-miR-22-3p, rno-miR-455-3p, rno-miR-135a-5p, rno-miR-99a-3p, rno-miR-429,
rno-miR-1224, rno-miR-10a-5p, rno-miR-154-5p, rno-miR-26b-5p, rno-miR-340-5p, rno-miR-3558-3p, rno-miR-653-5p, rno-miR-181a-1-3p, rno-miR-483-3p, rno-miR-296-5p, rno-miR-541-5p, rno-miR-200a-5p, rno-miR-7a-1-3p, rno-miR-410-3p, rno-miR-378a-3p, rno-miR-10b-3p, rno-miR-199a-5p, rno-miR-154-3p, rno-miR-409a-3p, rno-miR-300-3p, rno-let-7b-3p, rno-miR-29c-5p, rno-miR-376c-3p, rno-miR-148b-3p, rno-miR-362-5p,
rno-miR-219a-5p, rno-miR-34c-5p, rno-miR-532-3p, rno-miR-140-5p, rno-miR-194-3p, rno-miR-100-5p, rno-let-7b, rno-miR-125b-5p, rno-miR-31a-3p, rno-miR-106b-5p, rno-miR-19a-3p, rno-miR-221-3p, rno-miR-363-3p, rno-miR-96-5p, rno-miR-151-5p, rno-miR-3573-3p, rno-miR-199a-3p, rno-miR-30d-5p, rno-miR-23b-3p, rno-miR-101a-3p, rno-miR-1188-3p, rno-miR-218a-5p, rno-let-7d, rno-miR-196c-3p, rno-miR-130b-3p,
rno-miR-369-3p, rno-miR-34a-5p, rno-miR-200b-3p, rno-miR-223-3p, rno-miR-365-3p, rno-miR-224-5p, rno-miR-324-5p, rno-miR-17-5p, rno-miR-26b-3p, rno-miR-196a-5p, rno-miR-16-5p, rno-miR-30c-5p, rno-miR-211-5p, rno-miR-30a-5p, rno-miR-181d-5p, rno-miR-30c-2-3p, rno-miR-335, rno-miR-466b-3p, rno-miR-423-5p, rno-miR-190a-3p, rno-miR-181b-5p, rno-miR-331-3p, rno-miR-376b-5p, rno-let-7d-3p, rno-miR-143-3p,
rno-miR-1949, rno-miR-30d-3p, rno-miR-192-3p, rno-miR-23a-3p, rno-miR-376b-3p, rno-miR-126a-5p, rno-miR-598-3p, rno-miR-338-3p, rno-miR-1249, rno-let-7f-5p, rno-miR-200b-5p, rno-miR-3584-5p, rno-miR-140-3p, rno-miR-379-5p, rno-miR-27b-3p, rno-miR-214-3p, rno-miR-874-3p, rno-miR-1-5p, rno-miR-192-5p, rno-miR-194-5p, rno-miR-212-3p, rno-miR-10a-3p, rno-miR-196c-5p, rno-miR-290, rno-miR-203a-3p,
rno-miR-146b-5p, rno-miR-126a-3p, rno-miR-30b-5p, rno-miR-300-5p, rno-miR-30b-3p, rno-miR-29a-3p, rno-miR-139-5p, rno-miR-1-3p, rno-miR-494-3p, rno-miR-92b-3p, rno-miR-347, rno-miR-25-3p, rno-miR-361-5p, rno-miR-378a-5p, rno-miR-455-5p, rno-miR-328a-3p, rno-miR-497-5p, rno-miR-203b-3p, rno-miR-503-5p, rno-miR-210-3p
